T cell receptor complex
Homo sapiens, Enrichr library Jensen COMPARTMENTS

Set type: proteins located in a subcellular compartment
Resource: http://compartments.jensenlab.org/

Genes (12):
- CD3D (CD3 delta subunit of T-cell receptor complex)
- CD8B (CD8 subunit beta)
- APBB1IP (amyloid beta precursor protein binding family B member 1 interacting protein)
- SYK (spleen associated tyrosine kinase)
- PTPN6 (protein tyrosine phosphatase non-receptor type 6)
- CD3E (CD3 epsilon subunit of T-cell receptor complex)
- SKAP1 (src kinase associated phosphoprotein 1)
- CD4 (CD4 molecule)
- CD3G (CD3 gamma subunit of T-cell receptor complex)
- TRAT1 (T cell receptor associated transmembrane adaptor 1)
- CD247 (CD247 molecule)
- CD8A (CD8 subunit alpha)
